# retinal neural layer

Organism: Danio rerio
Source: Alliance of Genome Resources curated wild-type expression
Aspect: zebrafish anatomy
Further genes annotated only to more specific terms: 996

Portion of retina composed of  all the neural tissues in the retina.

Genes expressed here (62):
- ahi1 (Abelson helper integration site 1): (Larval:Day 5, RNA in situ) PMID:28118669
- aldh1a2 (aldehyde dehydrogenase 1 family, member A2): (Hatching:Long-pec, immunohistochemistry) PMID:16197938; (Pharyngula:High-pec, immunohistochemistry) PMID:16197938; 2 more
- aldh1a3 (aldehyde dehydrogenase 1 family, member A3): (Pharyngula:Prim-25, RNA in situ) PMID:19478994
- ascl1a (achaete-scute family bHLH transcription factor 1a): (Pharyngula:Prim-15, RNA in situ) PMID:7813774
- atoh7 (atonal bHLH transcription factor 7): (Pharyngula:Prim-25, RNA in situ) PMID:20532172
- brca2 (BRCA2 DNA repair associated): (Larval:Protruding-mouth, RNA in situ) PMID:19101574; (Hatching:Long-pec, RNA in situ) PMID:19101574
- brd2a (bromodomain containing 2a): (Hatching:Pec-fin, RNA in situ) PMID:18402692; (Pharyngula:High-pec, RNA in situ) PMID:18402692
- ccnd1 (cyclin D1): (Pharyngula:Prim-25, RNA in situ) PMID:16457799; (Pharyngula:Prim-25, RNA in situ) PMID:21565180
- cdh2 (cadherin 2, type 1, N-cadherin (neuronal)): (Juvenile:Days 45-89, immunohistochemistry) PMID:16872490
- cdkn1ca (cyclin dependent kinase inhibitor 1Ca): (Pharyngula:Prim-25, RNA in situ) PMID:16457799; (Pharyngula:Prim-25, RNA in situ) PMID:21565180; 1 more
- chd7 (chromodomain helicase DNA binding protein 7): (Hatching:Long-pec, immunohistochemistry) PMID:36343670
- cntn1a (contactin 1a): (Adult, RNA in situ) PMID:17425960
- cyp26a1 (cytochrome P450 family 26 subfamily A member 1): (Larval:Protruding-mouth, RNA in situ) PMID:16885356
- etv6 (ETS variant transcription factor 6): (Larval:Day 6, RNA in situ) PMID:25281506
- fancg (FA complementation group G): (Hatching:Long-pec, RNA in situ) PMID:19101574
- inpp5ka (inositol polyphosphate-5-phosphatase Ka): (Larval:Day 5, RNA in situ) PMID:37184573
- lhx3 (LIM homeobox 3): (Larval:Day 6, immunohistochemistry) PMID:9441677
- lin7c (lin-7 cell polarity scaffold C): (Larval:Day 4, RNA in situ) PMID:16109407
- mdka (midkine a): (Hatching:Long-pec, RNA in situ) PMID:25803551; (Pharyngula:Prim-15, immunohistochemistry) PMID:25803551; 1 more
- mmp14a (matrix metallopeptidase 14a (membrane-inserted)): (Pharyngula:Prim-15, RNA in situ) PMID:23326364; (Hatching:Long-pec, RNA in situ) PMID:23326364
- myca (MYC proto-oncogene, bHLH transcription factor a): (Pharyngula:High-pec, RNA in situ) PMID:17471504; (Hatching:Pec-fin, RNA in situ) PMID:17471504
- ncapg (non-SMC condensin I complex, subunit G): (Larval:Day 4, RNA in situ) PMID:19586528; (Larval:Day 5, RNA in situ) PMID:19586528; 1 more
- neurod1 (neuronal differentiation 1): (Larval:Day 5, immunohistochemistry) PMID:33987914
- nlgn2a (neuroligin 2a): (Hatching:Long-pec, RNA in situ) PMID:20063411
- nlgn2b (neuroligin 2b): (Hatching:Long-pec, RNA in situ) PMID:20063411
- nlgn3a (neuroligin 3a): (Hatching:Long-pec, RNA in situ) PMID:20063411
- nlgn3b (neuroligin 3b): (Hatching:Long-pec, RNA in situ) PMID:20063411
- nlgn4xb (neuroligin 4 X-linked b): (Hatching:Long-pec, RNA in situ) PMID:20063411
- nr1h3 (nuclear receptor subfamily 1, group H, member 3): (Pharyngula:Prim-25, RNA in situ)
- nrp2a (neuropilin 2a): (Larval:Days 7-13, RNA in situ) PMID:33595613
- obscnb (obscurin, cytoskeletal calmodulin and titin-interacting RhoGEF b): (Larval:Protruding-mouth, immunohistochemistry) PMID:19931525
- pals1a (protein associated with LIN7 1, MAGUK p55 family member a): (Larval:Protruding-mouth, immunohistochemistry) PMID:19074041
- pax6a (paired box 6a): (Pharyngula:Prim-25, RNA in situ) PMID:17640445; (Pharyngula:Prim-15, immunohistochemistry)
- pcna (proliferating cell nuclear antigen): (Larval:Day 4, RNA in situ) PMID:19586528; (Larval:Protruding-mouth, RNA in situ) PMID:19586528; 1 more
- pde6a (phosphodiesterase 6A, cGMP-specific, rod, alpha): (Larval:Day 4, RNA in situ) PMID:18824093
- pde6b (phosphodiesterase 6B, cGMP-specific, rod, beta): (Larval:Day 4, RNA in situ) PMID:18824093
- pim1 (Pim-1 proto-oncogene, serine/threonine kinase): (Larval:Day 5, immunohistochemistry) PMID:23300608; (Larval:Protruding-mouth, immunohistochemistry) PMID:23300608
- piwil1 (piwi-like RNA-mediated gene silencing 1): (Pharyngula:Prim-25, RNA in situ) PMID:14516689
- plxna3 (plexin A3): (Pharyngula:Prim-25, RNA in situ) PMID:29107805
- prdm1a (PR domain containing 1a, with ZNF domain): (Hatching:Long-pec, RNA in situ) PMID:19777590
- prom1b (prominin 1 b): (Hatching:Long-pec, RNA in situ) PMID:20503380
- prpf31 (PRP31 pre-mRNA processing factor 31 homolog (yeast)): (Larval:Days 21-29, immunohistochemistry) PMID:21801444
- prr12a (proline rich 12a): (Larval:Protruding-mouth, RNA in situ) PMID:38674426
- prr12b (proline rich 12b): (Larval:Protruding-mouth, RNA in situ) PMID:38674426
- rab11fip4a (RAB11 family interacting protein 4 (class II) a): (Pharyngula:Prim-15, RNA in situ) PMID:16457799
- rlbp1a (retinaldehyde binding protein 1a): (Adult, western) PMID:18502992
- setd1ba (SET domain containing 1B, histone lysine methyltransferase a): (Hatching:Long-pec, RNA in situ) PMID:27106595
- slbp (stem-loop histone mRNA binding protein): (Hatching:Long-pec, RNA in situ) PMID:25106852; (Pharyngula:Prim-15, RNA in situ) PMID:25106852
- socs1a (suppressor of cytokine signaling 1a): (Hatching:Long-pec, RNA in situ) PMID:23300608; (Larval:Protruding-mouth, immunohistochemistry) PMID:23300608; 1 more
- socs3a (suppressor of cytokine signaling 3a): (Larval:Day 5, immunohistochemistry) PMID:23300608; (Hatching:Long-pec, RNA in situ) PMID:23300608
- stat3 (signal transducer and activator of transcription 3 (acute-phase response factor)): (Larval:Protruding-mouth, immunohistochemistry) PMID:23300608; (Hatching:Long-pec, RNA in situ) PMID:23300608; 1 more
- tbc1d10aa (TBC1 domain family, member 10Aa): (Larval:Day 5, RNA in situ) PMID:34843939; (Larval:Protruding-mouth, RNA in situ) PMID:34843939
- tbc1d10ab (TBC1 domain family, member 10Ab): (Hatching:Long-pec, RNA in situ) PMID:34843939; (Larval:Days 7-13, RNA in situ) PMID:34843939; 2 more
- tbx2b (T-box transcription factor 2b): (Larval:Protruding-mouth, RNA in situ) PMID:24681822
- tbx5a (T-box transcription factor 5a): (Pharyngula:Prim-15, RNA in situ) PMID:10640716; (Pharyngula:Prim-25, RNA in situ) PMID:10640716
- tmem216 (transmembrane protein 216): (Larval:Days 7-13, RNA in situ) PMID:32687549; (Larval:Protruding-mouth, RNA in situ) PMID:32687549
- tnfrsf1a (tumor necrosis factor receptor superfamily, member 1a): (Hatching:Long-pec, RNA in situ) PMID:16888647
- tnfrsfa (tumor necrosis factor receptor superfamily, member a): (Hatching:Long-pec, RNA in situ) PMID:16888647
- tnfsf10l (TNF superfamily member 10, like): (Hatching:Long-pec, RNA in situ) PMID:16888647
- vegfaa (vascular endothelial growth factor Aa): (Adult, RNA in situ) PMID:28192065; (Larval:Days 7-13, RNA in situ) PMID:33595613
- vsx1 (visual system homeobox 1 homolog, chx10-like): (Pharyngula:Prim-15, RNA in situ) PMID:9368856
- wdr81 (WD repeat domain 81): (Adult, RNA in situ) PMID:27390838

Identifier: ZFA:0000046
Synonyms: neural retina; neuroretina
Parent terms: is a anatomical entity; is a portion of tissue; part of retina
Child terms with annotated genes: retinal ganglion cell layer (625); retinal inner nuclear layer (542); retinal photoreceptor layer (239); inner limiting membrane (2); retinal inner plexiform layer (69); retinal outer plexiform layer (59); outer limiting membrane (8); retinal outer nuclear layer (224); optic fiber layer (5)
